# Tracheoesophageal Fistula

Organism: Homo sapiens
Source: Rat Genome Database disease ontology annotations
Evidence codes: EXP inferred from experiment; IAGP association of genotype and phenotype; ISO sequence orthology

Abnormal passage between the ESOPHAGUS and the TRACHEA, acquired or congenital, often associated with ESOPHAGEAL ATRESIA.

Genes annotated directly (5):
- BMP4 (bone morphogenetic protein 4): ISO PMID:16818050
- FGFR2 (fibroblast growth factor receptor 2): ISO PMID:15065023
- PIGO (phosphatidylinositol glycan anchor biosynthesis class O): IAGP from ClinVar PMID:25741868
- RAB3GAP2 (RAB3 GTPase activating non-catalytic protein subunit 2): IAGP from ClinVar PMID:32641753
- PCSK5 (proprotein convertase subtilisin/kexin type 5): EXP from CTD PMID:18519639

Further genes annotated to more specific terms (42):
ADD1, ALX4, BAZ1A, CDH23, CHD7, CPLANE2, CTNNA3, DYNC2H1, EP300, FANCB, FN1, FOXF1, GLI2, GLI3, HNF1B, HOXD13, IFT172, ITSN1, KIF1A, KLHL17, KMT2D, LOXHD1, MYCN, MYH14, NOG,
OGT, PAX3, POLR2B, PTEN, QSOX1, RFX6, SALL1, SCLT1, SHANK1, SHH, SMAD6, TBC1D32, TCF4, TLR9, TRAP1, TUBB4A, ZIC3

Identifier: DOID:9008498
Synonyms: Esophagotracheal Fistula; Esophagotracheal Fistulas; Tracheoesophageal Fistulas
Parent terms: is a tracheal disease; is a Respiratory Tract Fistula; is a Esophageal Fistula
Child terms with annotated genes: Feingold syndrome (1); esophageal atresia/tracheoesophageal fistula (23); VACTERL association (23); Martinez-Frias Syndrome (1)
